# vitamin B6 metabolic process

Organism: Escherichia coli K-12
Source: Gene Ontology annotations
Aspect: biological process
Evidence codes: IEA electronic annotation

The chemical reactions and pathways involving any of the vitamin B6 compounds: pyridoxal, pyridoxamine and pyridoxine and the active form, pyridoxal phosphate.

Genes annotated directly (3):
- pdxH (pyridoxine/pyridoxamine 5'-phosphate oxidase): involved in, IEA
- pdxK (pyridoxine/pyridoxal/pyridoxamine kinase): involved in, IEA
- pdxY (pyridoxal kinase 2): involved in, IEA

Further genes annotated to more specific terms (8):
pdxJ, dxs, pdxI, pdxA, serC, ybhA, epd, pdxB

Identifier: GO:0042816
Synonyms: vitamin B6 metabolism
Parent terms: is a vitamin metabolic process; is a pyridine-containing compound metabolic process
Child terms with annotated genes: pyridoxine metabolic process (7); pyridoxal metabolic process (1); vitamin B6 biosynthetic process (10); vitamin B6 catabolic process (1); pyridoxal 5'-phosphate metabolic process (9)
